POU3F4 (Homo sapiens): relations recorded in MSigDB transcription factor motif sets

POU3F4 has its expression controlled by CEBPA; CUX1; ELK1; ETS1; ETS2; ETV7; FOXA2; FOXF2; FOXJ2; FOXM1; FOXN1; FOXO1; FOXO3; FOXO4; FOXQ1; GATA1; LEF1; MEF2A; NFE2L1; PAX4; PDX1; PITX2; POU1F1; POU2F1; SMAD3.
POU3F4 has its expression controlled by SOX5; SRF; SRY; TCF3; VSX1; ZBTB18; ZEB1.